# neurotransmitter receptor localization to postsynaptic specialization membrane (GO:0099645)

Organism: Homo sapiens
Source: miEAA, GO Annotations indirect mature

microRNAs (3):
hsa-miR-218-5p, hsa-miR-21-5p, hsa-miR-9-3p
